sel-12
Caenorhabditis elegans, WormEnrichr library Gene Interaction Hubs BioGRID 2018

Set type: interaction partners of the named gene

Genes (56):
- apr-1
- sem-5 (Sex muscle abnormal protein 5)
- ptr-4 (SSD domain-containing protein)
- plc-1 (1-phosphatidylinositol 4,5-bisphosphate phosphodiesterase epsilon-1;Phosphoinositide phospholipase C)
- ego-1 (RNA-directed RNA polymerase)
- din-1 (Daf-12-interacting protein 1)
- ham-3 (SWI/SNF chromatin-remodeling accessory subunit 1)
- ftt-2 (14-3-3 domain-containing protein;14-3-3-like protein 2)
- fbf-2 (Fem-3 mRNA-binding factor 2)
- csnk-1 (Casein kinase I gamma)
- arf-5 (ADP-ribosylation factor)
- cdc-42 (Cell division control protein 42 homolog)
- unc-52 (Basement membrane proteoglycan;Basement membrane-specific heparan sulfate proteoglycan core protein;Ig-like domain-containing protein)
- lir-1 (BED-type domain-containing protein;LIn-26 Related)
- lin-23 (F-box domain-containing protein;F-box/WD repeat-containing protein lin-23)
- ceh-32 (Homeobox protein ceh-32)
- mat-3 (Cell division cycle protein 23 homolog)
- F49C12.11 (Translation machinery-associated protein 7 homolog)
- kin-20 (Casein kinase I isoform delta)
- cpar-1 (Histone H3-like centromeric protein cpar-1)
- let-502 (Rho-associated protein kinase let-502)
- mys-1 (Histone acetyltransferase Tip60 homolog)
- kin-10 (Casein kinase II subunit beta)
- aph-1 (Gamma-secretase subunit aph-1)
- egl-18 (Putative transcription factor egl-18)
- gsk-3 (Glycogen synthase kinase-3)
- hbl-1 (C2H2-type domain-containing protein;Hunchback-like protein)
- lin-29 (C2H2-type domain-containing protein;Zinc finger transcription factor lin-29)
- his-71 (Histone H3.3 type 1)
- nap-1 (Nucleosome assembly protein 1-like 1)
- dpy-22 (Mediator of RNA polymerase II transcription subunit 12)
- set-16 (PHD-type domain-containing protein)
- cdk-8 (Cyclin-dependent kinase 8)
- unc-120 (Serum response factor homolog)
- lag-1 (Suppressor of hairless protein homolog)
- sur-6 (Serine/threonine-protein phosphatase 2A regulatory subunit sur-6)
- glp-1 (glp-1/Notch intracellular domain)
- dpy-30 (Dosage compensation protein dpy-30)
- mtm-3 (Phosphatidylinositol-3,5-bisphosphate 3-phosphatase MTMR3)
- sdc-2 (Sex determination and dosage compensation protein sdc-2)
- nhr-8 (Nuclear hormone receptor family member nhr-8)
- trr-1 (Transcription-associated protein 1)
- hnd-1 (Hand transcription factor 1)
- hgrs-1 (Hepatocyte growth factor-regulated tyrosine kinase substrate)
- swsn-9 (Bromo domain-containing protein)
- gpc-2 (G protein gamma domain-containing protein)
- sox-2 (HMG box domain-containing protein;Transcription factor sox-2)
- gex-3 (Membrane-associated protein gex-3)
- hmg-1.2 (High mobility group protein 1.2)
- swsn-3 (HMG box domain-containing protein)
- lin-40 (DIOX_N domain-containing protein;ELM2 domain-containing protein)
- let-99 (Protein let-99)
- vab-2 (Ephrin RBD domain-containing protein)
- hlh-1 (Myoblast determination protein 1 homolog)
- sex-1 (Steroid hormone receptor family member cnr14)
- egl-27 (Egg-laying defective protein 27;GATA-type domain-containing protein)
